Organism: Homo sapiens
Source: TFLink, small-scale evidence

Targets (3):
- SPP1 (secreted phosphoprotein 1): inferred by curator [TRRUST]; PMID 29087512, 19349353, 18537194
- MMP2 (matrix metallopeptidase 2): inferred by curator [TRRUST]; PMID 29087512, 19349353
- VEGFA (vascular endothelial growth factor A): inferred by curator [TRRUST]; PMID 29087512, 19349353

Transcription factor: HTATIP2 (HIV-1 Tat interactive protein 2)
